# STAT1 (signal transducer and activator of transcription 1)

Organism: Homo sapiens
Source: RegNetwork

Targets (1369):
MITD1, IFNGR1, CLEC1B, UBL7-DT, APRT, IL13RA1, FIBCD1, PSMD3, WDFY3-AS2, MIR4740, ZCWPW1, CRPPA-AS1, LOC153684, LOX, SBNO2, COX5B, GATB, PNPT1, BCOR, DDX23, UBE2K, STEAP4, ATP5MK, TNFRSF17, NOP53,
ARMCX6, PRF1, TRIM21, ANKRD28, RCSD1, EHBP1, IRF9, SLC25A44, VAMP7, RAB27A, STAT5B, IRX5, HOOK2, ZFHX3, EP300, TMPRSS3, APOBEC2, MIR323A, CENPBD2P, ITPKC, PSD, TYMP, RCN2, AIF1L, RNASE7,
STAU1, TCF4, PRDM1, BMF, LOC100505622, SCAF11, MIR4734, HSP90AA1, ODAD3, MNT, EFR3A, COBLL1, SPAG4, WNT5A, OSM, TNFSF13B, CEBPE, ACVR1, ACTB, ATF7, LINC01551, AKNA, NOX1, CMTM5, LZTR1,
CACNA1F, SDHAF2, NR1H2, MLLT6, ARID4B, TTI1, ENO3, ARHGAP1, CD70, TMPRSS13, ADGRG5, KMT2E-AS1, ACAP2, HNMT, DNAJA1, CHST14, MIR369, TMEM43, IFT80, FCGR3A, CHRND, DGKI, HM13, ETV4, CTSL,
TNS1, MIR145, CSF1, NOL3, MIR3677, ZBTB41, TRIM73, KLHDC7B, HJV, NDUFAF7, SYNJ2BP, CREBRF, BATF2, XAF1, HOXB3, DMGDH, DRC9, MIR487B, PTPN2, FGFR4, UBE2V2, LHFPL4, IFNB1, SYBU, SRPX2,
MRFAP1, DDX60, SNORA49, SEC13, VEGFD, NAPA, FXYD7, CIDEB, NDUFS3, ICAM1, CAMTA1, PHF12, MIR5010, ARVCF, ZNF467, ILK, ZNF582, KRR1, PTK2, RUNX1, WDR81, PGM3, SYNJ2BP-COX16, PPIF, BAK1,
SRC, PPP2CB, KDM3B, HIRA, KIAA0586, PCDHB2, SLC39A13, SACK1H, TIMP1, CD40LG, OLA1, H1-2, DNMBP, LINC01089, CHML, NPBWR2, MIR1205, FAS, SNORD6, MMP13, MIR4508, RAB3IL1, SOCS2, DHRS1, CASP4,
PAK3, HPN-AS1, BRCA1, ARHGAP36, UBA7, CCND3, SOCS1, PIAS3, ZNF503-AS2, FERRY3, EGFR, C17orf58, RNASE13, MIR4726, NBEA, PPP2R3A, POLR3A, VEGFC, SOX6, MIR5187, KERA, PTGES3L, LPP, JAK1, MIR1193,
SMG1P3, PLSCR4, TRPM3, YY1AP1, ITGA5, LINC00896, CPEB4, HNRNPR, ZNF280A, LRP1B, AGRN, SOCS5, LRATD2, NEGR1, VEGFA, NUB1, RHBDF1, MIR329-1, PML, NOP9, MIR1197, ACAA2, RAD1, SUN5, GMPPB,
RPL26, DTX2, RAB10, ACAT1, GLI1, C1QTNF1, MAP2K6, BAX, FOSB, ZNF385A, DSCR8, GPR18, NOL10, NOX5, GPR132, BRIX1, CD22, HOXC6, KNCN, NT5C2, IFNLR1, GPRC5D, MRPL30, SLC25A1, VIP,
SOCS7, ALKBH4, ZMYM2, E2F7, HNRNPA3P1, ARPC1A, BOC, ANAPC2, CPEB2, ZBED6, ADRA1B, SOCS3, SMAD7, CCDC71, PGK1, NNMT, PRKACA, EXOC3, PRKCQ-AS1, GAST, GRK1, TMEM100, FMO5, DBNDD2, MAP2K3,
MIR377, SNCB, ZNF689, PHEX, GPAT2, LINC01940, RPS9, LIN37, PODNL1, MIR711, MIR146B, VRK1, MIR409, GNG11, STOML1, ENSA, RFX5, MIR1915HG, USP48, TRAPPC11, ARL4C, TSKU, FCGR1A, GART, IL6ST,
MAPK8IP3, ARFGEF3, PDIA5, SSR1, MROH8, LAP3, PARP10, MIR4715, LTC4S, C20orf141, PRAME, SARM1, KIT, PLEC, MYO10, ASPH, ORC4, KRT23, CMPK2, RDX, GLTPD2, H3P6, TRIM69, ANXA2R, FADS3,
SAMSN1, PPME1, ENPP2, ZC3H12C, SLC1A5, PLXNC1, SSBP4, TSHZ1, ULK4P3, TBXAS1, BCDIN3D-AS1, MIR190A, TMED5, MIR3064, SLC9A5, IL27, RELA, BCL2, ZBTB25, HOXA10-AS, HPD, DGCR8, IRF2BP1, UNC5C, GNL3,
SMARCA2, RUNX2, CXCL14, PRR3, CXCL9, MAK16, CITED2, CTSB, CCDC14, FGF13, MUC1, ALPK1, PRKG1, TBX21, LMO2, PPP1CA, EHMT2, MPZL3, ZDHHC5, MIR135A2, ARSG, HSP90AA2P, PRKD1, RFTN1, RXRG,
SPHK1, FOS, EVL, RPS6KA5, IL2RA, CD274, FOXP2, DUOXA2, SNORD75, ZNF280D, GPR179, PKLR, MIR494, IL2RG, CDK16, CCL3, COQ8B, CYP11B2, BRD2, BHLHE22, INPP5D, GSTK1, PDGFRA, MIR4251, CD37,
CFTR, LRRC8A, HIVEP2, LAPTM5, ESCO2, POLR2A, SLC12A7, ELP2, PRRT1, MDK, PARS2, KRT17, ZNF384, ZNF302, YES1, DTX3L, LINC01011, IFNG, MIR761, H3-3A, COXFA4L2, CPSF2, MED9, PRKD3, ELK1,
EAF1, SCAP, PTGS2, PMF1, PDF, YDJC, MIR21, IL1R1, HMOX1, MRPL40, TP53I11, SMG1, ASXL1, USP18, NOTUM, MIR30E, APBB2, ETFB, PIAS1, LINC00968, CCL2, CFAP95-DT, APOL4, CEP44, TMEM129,
JUN, MIR4749, PTTG1IP, IFIT5, CEACAM6, SDF2L1, PRAME-AS, RIGI, MED16, LIF, CACNA1D, PTGES3L-AARSD1, ARFGAP2, AAR2, LRRC19, KDR, EVA1C, RGS3, RNF214, ADAM15, PCDHGB5, MGAT1, TRIM34, LINC01270, LOC100270804,
NEAT1, RIT1, MX1, IFITM2, NEDD8-MDP1, SEMA6D, TMEM169, PIK3R5, CYTOR, TRIM46, CALB2, ZRANB1, CCNC, ONECUT2, EIF2AK2, ATXN7L2, MIR541, A2M, TRPM6, VCAN, TGFBR2, RPL28, H6PD, TAPT1-AS1, NAB2,
CALD1, CXCL17, FCGRT, EIF4E, MIR30C1, ID1, BTF3, THAP4, LY6H, ICE1, REDIC1, USP6NL, ADAMTS4, LRRC74BNL, MIR5047, IL27RA, DBP, NEDD9, GLYCAM1, CCDC125, UBR1, IFNAR1, WDR24, COL18A1, SNRNP200,
RBPJ, POLR1A, SIGLEC1, DDA1, PCGF5, EIF4G2, MAD2L2, TICRR, YPEL1, APBA1, DOK3, LY96, TMEM59L, PRKCD, CPEB3, TTC39A, IL2RB, ANKRD30BL, HERC6, OSCAR, NSMCE4A, IKZF2, P2RX6, THAP8, PRAG1,
HOXB-AS3, MVP, AMBP, MYO16, RBM3, MIR412, PCDHB5, MPC2, OR13C3, DDX19B, EBI3, YME1L1, SIM2, TET2, HOXC4, ZC3HC1, UCN3, PCOLCE, FNDC9, CXXC5, SLC1A7, SMG6, DSCR4, UCHL5, CD44,
CKB, HACE1, NEDD8, CCR5, SATB1, ZC4H2, MIR758, UBTF, TSPAN18, ETV6, MST1P2, IDO1, KPNA1, PPM1F, BBIP1, XPO1, SLC4A9, IGIP, MIR381, REG1A, NOS2, NPPC, MAPK1, SYNPO, RFX4,
LCN2, TAL1, PABIR3, GPR17, TSLIG3A, OGFOD1, OAS1, ATXN7L1, C1S, SPEF1, CD53, RAD54L2, KCNJ4, SPATA25, MRPL35, GRID1-AS1, PPRC1, PPARA, HSF1, PICK1, EDN2, C1QC, PPP2R2C, BLNK, SLC35F6,
UBE3D, HELB, CWC25, PSMB3, SDK2, SNORA68, MIR25, ZNF800, LGALS3BP, MET, PCDHB8, PITPNB, RBIS, TBC1D32, TBX2, HSD3B7, OLR1, IFIT3, EGR1, GFOD1, ZNF18, PCNX3, IRF8, TTC9C, SOD1,
ARSL, MASP2, GGTLC2, LY6E, KIF4A, LOC100507547, DDX60L, CREBBP, UBE2L6, BCL6, WWP2, RIPOR3, KPNA6, ISM2, PTGFR, BAHCC1, MED15, RARG, F9, IRF2, MIR106B, PIAS4, PIGR, SLC8A3, FADD,
CDKN1A, NKD1, CAMK2D, HLA-E, DAPP1, ABCC11, LILRB3, LAMP1, BST2, OPCML, FAT2, GATA3, KIAA0040, PUSL1, KIF12, C2orf66, DENND4A, GSDMD, RTL3, SNORD44, HOXC8, NDUFS1, LY6E-DT, FCER1G, IFIT1,
IFI16, SECTM1, MIR328, ARPC5L, MRPL23-AS1, PLAU, SLC6A7, OAS2, IFNL2, LPP-AS2, NOA1, VSX2, SDF2, FOXP1, RHBG, COLCA1, SCO2, AMIGO3, DCLRE1A, NPR3, SPIN4, PRKCE, TMEM253, HOXC5, FOSL1,
FBXO5, B3GAT3, TYK2, NOL7, AKT1, PRKD2, GEN1, ORAI3, BCL2L12, ULK4P1, UQCRH, GFRA1, APOL6, TMUB2, THAP7-AS1, MAT2A, SYNPO2L, OPRM1, RFX6, LMO1, CD40, BCLAF1, RAE1, RGS20, SLC26A6,
RNMT, OXA1L, TLR3, FAM167B, TMEM147-AS1, CBL, TMEM74B, SEPHS1, HSD52, MRPL34, TMEM60, MUC4, PPP1R37, MIR3622A, ISG15, IGFBPL1, SALL1, PRKCQ, PIGZ, ALG14, PCDHGA9, MARCHF11, ELMO2, SOS2, SERPINI1,
CEP162, THPO, KRABD3, F3, BLM, PZP2P, PTGR3, OR12D2, RAP1B, RNF41, IL4, FBXO36, SF3B2, ITIH4, TKFC, PLAGL1, SEMA3A, ABCC4, ZNF444, RHOBTB3, SNORA25, SNORD77, REV3L, CCND2, SYK,
NEURL2, COL14A1, CRKL, SSC5D, MYEOV, PRMT1, CCND1, TCAF2, TFAP2C, CSE1L, TLCD1, CYP19A1, CHRNA10, MIR889, ANGPTL1, LY6G5B, PYDC1, PI4KA, NR4A3, LY86, CARD9, CXCL11, MIR329-2, C2, CIRBP-AS1,
MTUS1, PALB2, CLC, MIR940, TNPO3, ASCL3, B4GALNT1, PLCG2, RTL10, MID1, LINC01686, STON1-GTF2A1L, TARS1, SYMPK, IRAK4, CSF1R, GBP1, CES1, PSENEN, PIAS2, SCARB1, MBNL1, NDUFS2, CXCL12, SNHG32,
ELMO1, ELAVL2, ABLIM1, FCGR1CP, GP1BB, ACADVL, MPPED2, DOCK6, MIR203A, CSNK2B, FUT8, AFF2, CAMK2G, LTA, MAPK14, CLDN4, CORO1A, ETV5, PDE8A, IFNAR2, NUP214, JUN-DT, NLRC5, MIR4254, RSPH14,
USP9X, CPT1C, DCANP1, ZEB2-AS1, CEP57L1, MIR655, UBE2L3, HOXC9, OXR1, CEP63, ZNF223, MRPL10, FOXN3-AS1, NME7, GAS5, TOP1MT, TRADD, SMCR8, BTBD3, PPP2R1A, MIR4642, CLN3, UBE2I, IL6, NUMA1,
SRSF5, FABP5P3, EDC4, KY, NR1H4, SP140, CAP1, PRPF18, RNF213, ITIH2, FANCC, WBP2NL, XKR6, LTBP1, RAPSN, CERT1, NUCB1, CCDC25, PPP2R1B, BMPR1B, ERP44, FBXL9P, GNGT2, WSB2, GRM4,
BBX, IFITM1, NECTIN3-AS1, RASL12, SORT1, PRPH, ZNF79, OAS3, LGR6, IGF1, IFNA1, IL22RA1, TSC22D1-AS1, GBF1, PRPF4, MIR548AV, ASB14, EPB41L1, FGA, EIF1AD, SETD1B, NUGGC, TSC22D4, MCM5, ADGRE1,
STAT1, CISH, ROCK1P1, WARS1, TMEM140, ENPP3, CPM, THAP7, MIR4801, HSPB1, HOXA2, HHATL, RAP1A, GREM1, ARMCX4, MIR539, FYN, OR1J1, SLC13A1, ZBTB37, ERBIN, FGF2, ABCA12, ST8SIA3, HOXB4,
DDIT4, DCLRE1C, PRICKLE1, LRRC61, THUMPD3-AS1, TES, KXD1, APOF, VEGFB, FUT6, AMOT, SYT1, TOP1, MIR3658, SPTBN1, FMR1, HHIP-AS1, DHX58, TP53, CNOT6, SMARCA4, RIMS1, CCRL2, UBAC1, EBLN2,
ZBTB32, ARPC1B, GNB3, ABL1, MIR100HG, NSMF, DRC7, CIMAP1B, TNFRSF1B, DLG2, KCNQ4, GTF2I, FLT1, CCDC6, PYGM, SEMA4B, RHBDL3, RAB36, GNB1L, ABCD1, FAM78A, AEBP1, KRT39, PHETA2, JAK2,
PLSCR1, APBB1, RGL3, TXNDC17, NPTX2, NKX2-8, PGF, CEP350, MAGEC2, IVL, NTF3, RHOC, S100PBP, PPP2R2D, RER1, ZBTB3, IL10, MIR1185-2, WSB1, CAMTA2, TAF11, SMIM7, VSIG2, IL1RAPL1, VRK3,
ZNF595, F12, RNF121, CBX8, MYC, SOCS4, BMPR2, DEDD, SNX14, WASHC4, TRIM15, MAPKAPK3, TIFAB, NOX4, SELPLG, TMEM190, AP5B1, MAD2L1BP, IFI6, ZNF718, POLA1, THBS1, PYM1, FERMT2, IRF7,
INE1, LINC00558, NOL4L-DT, BCR, GLS, CSF2RB, TOMM40L, CES2, ICAM5, SNORD37, IFNL3, GPR55, MMP9, TRMT1L, RBM47, BAG1, NUP107, ABI1, UPP1, NR1H3, CXCL10, TIMP3, HEY1, POLG2, PSMA5,
CCDC116, RHOBTB1, MIR302F, VASN, PLA2G3, MIR140, SNAP29, PCDHGA3, HARBI1, SIAE, MAP3K14, ARHGAP44, COL4A3, AIM2, CYP1B1, PPP1R12B, PTPN11, IL18BP, TNFRSF1A, NAPSA, LOC100240735, PTGFRN, DUSP3, GFAP, PIM1,
ANKRD45, CABLES2, EDN1, HGFAC, MIR92B, SNORD76, TNFSF15, CDC7, MIR93, EGFL7, PDGFRB, WNT4, RGL1, GRIK5, ANKS1A, POLD3, TMEM138, GHR, JAK3, TNFRSF8, TMEM108, BAZ2A, INTS5, TXNIP, USP32,
BET1, PICART1, MIR496, NCDN, FCGR1BP, SNORD74, APP, IRF4, ZNF473, HDAC7, UTRN, MIR4435-2HG, LCMT2, PLEKHH1, CRTC2, ZFP36L1, PPP2CA, EPG5, MAN1A1, HSPA1B, FASTKD3, MIR26B, TLR2, PDE4D, FCF1,
C5orf58, CLIC2, GTPBP2, ETV3, ARHGEF1, ANK3, HOMER2, PPP2R2B, WDR25, FSIP1, EDEM2, CSRNP1, NOP2, ITIH1, ADAMTS1, PPP2R2A, STAT5A, FLJ44635, LCK, GABRA1, MIR1253, ANGPT1, LINC01619, IFI27, MLLT11,
TRIP12, STAT2, IPO8, ZC3HAV1, CLEC17A, PSMB8, HOXB7, MIR153-2, SKIC2, ATP1B4, NUPR1, HCN3, BMX, TOR3A, IFITM3, SUMO4, MAPK12, MYO1D, TOP3B, FOXP3, NR3C1, GFM1, OR10A4, CREM, ANKRD39,
APOE, NBPF1, C1QTNF6, DCTN5, PPIL2, KRTAP21-3, ARHGEF10L, NMI, TLE4, TRIM3, ELF3, NFATC3, SERTAD3, ARRDC5, DACT1, SPRR4, MIR1915, RRAS, TRMT2A, MAGI1, ADAMTS12, STAT3, ACTBL2, MEIS1-AS3, RRAGD,
SLC25A14, CEP15, ANAPC4, MED1, LINC-PINT, MIR4324, IKZF4, P2RY13, CXCR4, FAM110A, DLEU2, KCNK6, PSMB9, PDLIM4, CCR1, MCM3, RBCK1, MIR203B, FGFR3, SIX6, KIF14, RB1-DT, CEP41, DGKG, C3,
PEG3-AS1, LPO, KLF5, FXYD1, MIR4257, PDE4DIP, YWHAG, ZNF148, MAP3K20, UNC13A, ZBP1, VDR, CD86, CIITA, SEMA4C, MIR3620, DYNC2I2, ADAR, DDX17, TANGO2, PCSK5, MIR4684, OGN, SDCBP2-AS1, RASA1,
RYK, CNTNAP4, GSK3A, MED24, MIR4281, TRIM7, LOXL3, SLC9A6, CC2D1A, RANBP1, GLOD4, TERF2IP, CHAT, SHANK2, ALDOB, CCDC78, ARF3, SLC39A5, MTA2, MEIS1, CD7, TRIM10, TM7SF2, HLA-B, ULK4P2,
TNF, PF4, ID3, LOC606724, TGFB3, FHOD1, FANK1, RECQL, RACK1, GABPB1-IT1, BTAF1, ALDOC, PPDPF, FOXL2NB, HOXB8, RAC1, PARD3B, SSBP2, BRAT1, OR5W2, KCNJ2-AS1, CDKN2C, HECW2, TRAM1, GABPB1,
LILRB1, TRAIP, PRSS27, CHRFAM7A, SHTN1, SNORA32, SDR16C5, TAP1, TFDP2, PARP9, RSAD2, KIF2A, CASP7, IRF1, CCDC148, IL1B, EHBP1L1, HMX2, S100A10
